negative regulation of interferon-beta production
Mus musculus, Gene Ontology annotations

Any process that stops, prevents, or reduces the frequency, rate, or extent of interferon-beta production.

Identifier: GO:0032688
Synonyms: down regulation of interferon-beta production; down-regulation of interferon-beta production; downregulation of interferon-beta production; negative regulation of IFN-beta production
Parent terms: is a negative regulation of type I interferon production; is a regulation of interferon-beta production
Regulates: negatively regulates interferon-beta production
Aspect: biological process
Evidence codes: IDA direct assay; IEA electronic annotation; IMP mutant phenotype; ISO sequence orthology; ISS sequence or structural similarity

Genes annotated directly (11):
- Cactin (cactin, spliceosome C complex subunit): involved in, ISS; IEA; ISO
- Nlrc3 (NLR family, CARD domain containing 3): involved in, IMP PMID:24560620
- Sirpa (signal-regulatory protein alpha): involved in, IMP (occurs in macrophage; part of cellular response to lipopolysaccharide) PMID:17954568
- Ppm1b (protein phosphatase 1B, magnesium dependent, beta isoform): involved in, ISS; ISO
- Ift54 (intraflagellar transport 54): acts upstream of or within, IMP (negatively regulates interferon-beta production) PMID:22079989
- Crebbp (CREB binding protein): involved in, IMP PMID:11583620
- Nmi (N-myc (and STAT) interactor): acts upstream of or within, IMP PMID:23956435
- Atg9a (autophagy related 9A): acts upstream of or within, IMP (occurs in macrophage; negatively regulates interferon-beta production) PMID:24670807
- Traip (TRAF-interacting protein): involved in, IDA PMID:22945920
- Rel (Rel proto-oncogene, NFKB subunit): involved in, ISO
- Nlrx1 (NLR family member X1): acts upstream of or within, IMP (negatively regulates interferon-beta production) PMID:21703540

Genes annotated directly: involved in, IEA; ISO (5):
Relb Pycard Ptprs Morc3 Yy1
